microRNA set: maintenance of mitotic sister chromatid cohesion
Species: Homo sapiens
Database: miEAA, miRPathDB GO Biological process mature

microRNAs (2):
- hsa-miR-21-5p
- hsa-miR-4693-5p
